# LIMS1

Organism: Homo sapiens
Source: Enrichr library BioPlex 2017
Set type: proteins that physically interact with the named protein or belong to its complex
Resource: http://bioplex.hms.harvard.edu/

Genes (12):
TYMS, CMAS, MYH4, MYO18A, PARVB, PARVA, ILK, RABGAP1, BMP2K, TRIP6, PARVG, RSU1
